Plume
Homo sapiens, Enrichr library Jensen TISSUES

Set type: genes or proteins expressed in a tissue or cell type
Resource: http://tissues.jensenlab.org/

Genes (14):
AKR7A2, API5, ARTN, FAN1, FUCA1, HELB, KCNH1, MARCHF11, MAS1L, MGAM, PAM16, PTCHD3, RBPMS, UST
